ZNF586 (Homo sapiens): relations recorded in curated interaction databases

ZNF586 interacts with GTF2IRD1 (BioGRID) [PMID 33961781]; HNF4A (BIND) [PMID 14988562]; IFNA1 (IntAct/BioGRID) [PMID 28514442, 33961781]; IFNA13 (IntAct/BioGRID) [PMID 28514442, 33961781]; IFNA17 (IntAct/BioGRID) [PMID 28514442, 33961781]; MYC (IntAct) [PMID 21150319]; TNS2 (BioGRID) [PMID 25814554].